Organism: Homo sapiens
Source: Harmonizome dataset GWASdb SNP-Phenotype Associations
Set type: phenotype
Association: gene-phenotype associations by manual GWAS curation
Measurement: genetic association by data aggregation from genome-wide association and other genetic association studies

Genes (133):
- CASR (calcium sensing receptor)
- CSTA (cystatin A)
- MIX23 (mitochondrial matrix import factor 23)
- CYP24A1 (cytochrome P450 family 24 subfamily A member 1)
- FAM162A (family with sequence similarity 162 member A)
- DGKD (diacylglycerol kinase delta)
- GCKR (glucokinase regulator)
- CARS1 (cysteinyl-tRNA synthetase 1)
- PARP9 (poly(ADP-ribose) polymerase family member 9)
- KPNA1 (karyopherin subunit alpha 1)
- WDR5B (WD repeat domain 5B)
- CDKN2B-AS1 (CDKN2B and CDKN2A antisense cis and trans regulatory RNA 1)
- LPA (lipoprotein(a))
- WDR81 (WD repeat domain 81)
- PLPP3 (phospholipid phosphatase 3)
- ARID1B (AT-rich interaction domain 1B)
- ZC3HC1 (zinc finger C3HC-type containing 1)
- MIR22HG (MIR22 host gene)
- CD109 (CD109 molecule)
- C11orf40 (chromosome 11 putative open reading frame 40)
- SERPINF2 (serpin family F member 2)
- PYGB (glycogen phosphorylase B)
- RGS14 (regulator of G protein signaling 14)
- TUBA3C (tubulin alpha 3c)
- OPCML (opioid binding protein/cell adhesion molecule like)
- SYT6 (synaptotagmin 6)
- SLCO3A1 (solute carrier organic anion transporter family member 3A1)
- SOX5 (SRY-box transcription factor 5)
- TRIM6 (tripartite motif containing 6)
- PLXNA4 (plexin A4)
- TTC27 (tetratricopeptide repeat domain 27)
- RALA (RAS like proto-oncogene A)
- USP13 (ubiquitin specific peptidase 13)
- OFCC1 (orofacial cleft 1 candidate 1 (pseudogene))
- RASSF6 (Ras association domain family member 6)
- RPH3AL (rabphilin 3A like (without C2 domains))
- IRF6 (interferon regulatory factor 6)
- NELL1 (neural EGFL like 1)
- RNF152 (ring finger protein 152)
- FAM187B (family with sequence similarity 187 member B)
- ITGA11 (integrin subunit alpha 11)
- SLC13A5 (solute carrier family 13 member 5)
- TMEM14A (transmembrane protein 14A)
- BCKDHB (branched chain keto acid dehydrogenase E1 subunit beta)
- ZNF415 (zinc finger protein 415)
- CPEB3 (cytoplasmic polyadenylation element binding protein 3)
- SGCZ (sarcoglycan zeta)
- EGFLAM (EGF like, fibronectin type III and laminin G domains)
- TUBGCP3 (tubulin gamma complex component 3)
- UTP25 (UTP25 small subunit processome component)
- ZNF676 (zinc finger protein 676)
- FAM13A (family with sequence similarity 13 member A)
- ADAM12 (ADAM metallopeptidase domain 12)
- DSCAM (DS cell adhesion molecule)
- KCNQ5 (potassium voltage-gated channel subfamily Q member 5)
- CNTN5 (contactin 5)
- STAB2 (stabilin 2)
- DAPK1 (death associated protein kinase 1)
- CSMD1 (CUB and Sushi multiple domains 1)
- KDSR (3-ketodihydrosphingosine reductase)
- FLT1 (fms related receptor tyrosine kinase 1)
- NCK2 (NCK adaptor protein 2)
- EPHX1 (epoxide hydrolase 1)
- PAK5 (p21 (RAC1) activated kinase 5)
- ARHGAP10 (Rho GTPase activating protein 10)
- COL23A1 (collagen type XXIII alpha 1 chain)
- COG5 (component of oligomeric golgi complex 5)
- DIRC3 (disrupted in renal carcinoma 3)
- PTPRB (protein tyrosine phosphatase receptor type B)
- GFRA2 (GDNF family receptor alpha 2)
- KCNJ11 (potassium inwardly rectifying channel subfamily J member 11)
- ZPR1 (ZPR1 zinc finger)
- SPTBN1 (spectrin beta, non-erythrocytic 1)
- MAST2 (microtubule associated serine/threonine kinase 2)
- ABTB2 (ankyrin repeat and BTB domain containing 2)
- PTPN9 (protein tyrosine phosphatase non-receptor type 9)
- P3H2 (prolyl 3-hydroxylase 2)
- ARHGEF3 (Rho guanine nucleotide exchange factor 3)
- TCF21 (transcription factor 21)
- ADAMTS7 (ADAM metallopeptidase with thrombospondin type 1 motif 7)
- HHIPL1 (HHIP like 1)
- TBX5 (T-box transcription factor 5)
- CAMK1D (calcium/calmodulin dependent protein kinase ID)
- SMARCA4 (SWI/SNF related BAF chromatin remodeling complex subunit ATPase 4)
- CNNM2 (cyclin and CBS domain divalent metal cation transport mediator 2)
- WDR12 (WD repeat domain 12)
- SMG6 (SMG6 nonsense mediated mRNA decay factor)
- PHACTR1 (phosphatase and actin regulator 1)
- COL4A2 (collagen type IV alpha 2 chain)
- ANKS1A (ankyrin repeat and sterile alpha motif domain containing 1A)
- MIA3 (MIA SH3 domain ER export factor 3)
- UBE2Z (ubiquitin conjugating enzyme E2 Z)
- MRAS (muscle RAS oncogene homolog)
- OPTC (opticin)
- PCSK5 (proprotein convertase subtilisin/kexin type 5)
- POTEA (POTE ankyrin domain family member A (gene/pseudogene))
- SH2B3 (SH2B adaptor protein 3)
- SUFU (SUFU negative regulator of hedgehog signaling)
- SPRR2B (small proline rich protein 2B)
- ACTR1A (actin related protein 1A)
- STYXL2 (serine/threonine/tyrosine interacting like 2)
- GRID2 (glutamate ionotropic receptor delta type subunit 2)
- TRIB2 (tribbles pseudokinase 2)
- SLC68A1 (solute carrier family 68 member 1)
- UNC5B (unc-5 netrin receptor B)
- ANKRD36B (ankyrin repeat domain 36B)
- PDK4 (pyruvate dehydrogenase kinase 4)
- ASIC2 (acid sensing ion channel subunit 2)
- ILDR2 (immunoglobulin like domain containing receptor 2)
- FOXN3 (forkhead box N3)
- SLC2A14 (solute carrier family 2 member 14)
- SPRR2D (small proline rich protein 2D)
- SPRR1B (small proline rich protein 1B)
- HGSNAT (heparan-alpha-glucosaminide N-acetyltransferase)
- CDH13 (cadherin 13)
- CDH6 (cadherin 6)
- HLCS (holocarboxylase synthetase)
- UBE2K (ubiquitin conjugating enzyme E2 K)
- ADGRD1 (adhesion G protein-coupled receptor D1)
- ERBB4 (erb-b2 receptor tyrosine kinase 4)
- MB (myoglobin)
- BMPR1B (bone morphogenetic protein receptor type 1B)
- HOOK3 (hook microtubule tethering protein 3)
- ARHGAP24 (Rho GTPase activating protein 24)
- SLIT1 (slit guidance ligand 1)
- AGXT (alanine--glyoxylate aminotransferase)
- PTPRN2 (protein tyrosine phosphatase receptor type N2)
- SMOC1 (SPARC related modular calcium binding 1)
- E2F1 (E2F transcription factor 1)
- MAB21L4 (mab-21 like 4)
- PPARD (peroxisome proliferator activated receptor delta)
- CBFA2T2 (CBFA2/RUNX1 partner transcriptional co-repressor 2)
- FHIT (fragile histidine triad diadenosine triphosphatase)

Gene list: cardiovascular calcification
Abnormal calcification in the cardiovascular system. (Human Phenotype Ontology, HP_0011915)
Link: http://jjwanglab.org/gwasdb/gwasdb2/gwasdb2/go_trait/HP:0011915
